positive regulation of mRNA splicing, via spliceosome
Xenopus tropicalis, Gene Ontology annotations

Any process that activates or increases the rate or extent of mRNA splicing via a spliceosomal mechanism.

Identifier: GO:0048026
Synonyms: positive regulation of nuclear mRNA splicing, via spliceosome; up regulation of nuclear mRNA splicing, via spliceosome; up-regulation of nuclear mRNA splicing, via spliceosome; upregulation of nuclear mRNA splicing, via spliceosome
Parent terms: is a positive regulation of RNA splicing; is a regulation of mRNA splicing, via spliceosome; is a positive regulation of mRNA processing
Regulates: positively regulates mRNA splicing, via spliceosome
Aspect: biological process
Evidence codes: ISS sequence or structural similarity

Genes annotated directly (1):
- celf4 (CUGBP, Elav-like family member 4): acts upstream of or within, ISS
